GO term: interleukin-7 receptor activity
Species: Homo sapiens
Database: Gene Ontology annotations
Description: Combining with interleukin-7 and transmitting the signal from one side of the membrane to the other to initiate a change in cell activity.
Identifier: GO:0004917
Synonyms: IL-7 receptor activity; IL-7R
Parent terms: is a cytokine receptor activity
Aspect: molecular function
Evidence codes: IBA biological aspect of ancestor; IDA direct assay; NAS non-traceable author statement; TAS traceable author statement

Genes annotated directly (2):
- IL2RG (interleukin 2 receptor subunit gamma): contributes to, TAS PMID:8266077
- IL7R (interleukin 7 receptor): enables, IDA (part of interleukin-7-mediated signaling pathway; occurs in plasma membrane; directly positively regulates coreceptor activity) PMID:8128231; TAS PMID:8266077; IBA

Complexes and other annotated entities (2):
- Interleukin-7 mIL7R-IL2RG receptor-ligand signalling complex: enables, NAS PMID:9843216
- Interleukin-7 sIL7RA-IL2RG receptor-ligand potentiating complex: enables, NAS PMID:9843216
